Set: GOBP_RIBONUCLEOPROTEIN_COMPLEX_LOCALIZATION
Species: Mus musculus
Database: MSigDB 2026.2.Mm, GO biological process
Description: ribonucleoprotein complex localization
Exact source: GO:0071166

Members (12):
Akap8l Alkbh5 Hhex Iws1 Nsun2 Prpf31 Rbm10 Riok2 Setd2 Thoc2 Thoc5 Wnk1
